Organism: Saccharomyces cerevisiae S288C
Source: Saccharomyces Genome Database phenotype annotations

Genes whose perturbation gives this phenotype (7):
- FYV10 (glucose-induced degradation complex subunit FYV10): null, homozygous diploid, decreased levels of fumarate relative to wt PMID:32248437
- GID8 (glucose-induced degradation complex subunit GID8): null, homozygous diploid, decreased levels of fumarate relative to wt PMID:32248437
- RMD5 (ubiquitin-protein ligase RMD5): null, homozygous diploid, decreased levels of fumarate relative to wt PMID:32248437
- UBC8 (E2 ubiquitin-conjugating protein UBC8): null, homozygous diploid, decreased levels of fumarate relative to wt PMID:32248437
- VID24 (glucose-induced degradation complex subunit VID24): null, homozygous diploid, concentration of fumarate in the supernatant is decreased PMID:32248437; null, homozygous diploid, decreased levels of fumarate relative to wt PMID:32248437
- VID28 (glucose-induced degradation complex subunit VID28): null, homozygous diploid, decreased levels of fumarate relative to wt PMID:32248437
- VID30 (glucose-induced degradation complex subunit VID30): null, homozygous diploid, decreased levels of fumarate relative to wt PMID:32248437

Phenotype: chemical compound accumulation: decreased (fumarate(2-))
Parent terms: is a chemical compound accumulation: decreased
